Organism: Homo sapiens
Source: Enrichr library Rummagene transcription factors
Set type: gene sets mined from supplementary tables of open-access papers
Resource: https://rummagene.com/

Genes (15):
- KCNJ11 (potassium inwardly rectifying channel subfamily J member 11)
- PDX1 (pancreatic and duodenal homeobox 1)
- APPL1 (adaptor protein, phosphotyrosine interacting with PH domain and leucine zipper 1)
- PTF1A (pancreas associated transcription factor 1a)
- RFX6 (regulatory factor X6)
- ABCC8 (ATP binding cassette subfamily C member 8)
- CEL (carboxyl ester lipase)
- HNF4A (hepatocyte nuclear factor 4 alpha)
- HNF1B (HNF1 homeobox B)
- HNF1A (HNF1 homeobox A)
- GCK (glucokinase)
- GATA6 (GATA binding protein 6)
- NEUROD1 (neuronal differentiation 1)
- EIF2AK3 (eukaryotic translation initiation factor 2 alpha kinase 3)
- INS (insulin)

Gene list: PMC7580382-fendo-11-576632.nxml--MODY Gene HNF4A
Study: PMC7580382
